Organism: Homo sapiens
Source: Harmonizome dataset GeneRIF Biological Term Annotations
Set type: biological term
Association: gene-biological term associations from literature-supported statements describing functions of genes
Measurement: association by literature curation

Genes (196):
CD209, SCARB1, CTNNB1, MUC1, FLT4, NPC1L1, FOXP3, CCL16, KLK14, HBB, ACE, VIM, TGFBR1, SLC12A7, TFPI, C1QA, IDO1, KIFC1, APP, CCKBR, MIR21, TOR1A, MIR199B, PRNP, TTR,
CD40, HEXA, HS3ST2, ITGAL, CTH, MAP3K2, AQP1, ITGAV, IL1B, ATF4, PTEN, F12, IRF3, TERT, SERPINB5, ATXN10, SPINK1, OTOF, CRK, ADGRE5, RASSF1, CX3CR1, UNC13D, PDPN, SIGLEC1,
CXCL11, GNA13, PTGS2, CCR6, ZAP70, MIR214, CXCL10, GSK3B, CEACAM5, GNRH1, STAT3, TRAP1, HIF1A, BPTF, MIR182, SERPINA1, TMPRSS13, MGMT, TMPRSS2, PHB1, TARDBP, IFNA1, AQP4, PIN1, APOE,
ETS1, ITGB2, IQGAP1, GRB2, SLC16A7, NR4A1, ESR1, BRAF, HGF, MSH3, FGG, OCA2, ICOSLG, ERBB2, CLDN1, C9orf72, GSTT1, OBSCN, CREB3L1, TNFSF11, CDC42, EGFR, TGFA, TMPRSS11E, DYT17,
ST14, RRAS, IFNL3, ITGA7, VEGFA, PHB2, BST2, YES1, ITGA2B, IFNG, H2AZ1, SLC12A6, L1CAM, VCL, CTSB, EDAR, CCR7, BIRC5, PRF1, CEACAM1, ZEB1, CTSH, IFNL1, SRC, PSME3,
TP53, TMPRSS4, CST3, KCNE1, GREB1, TNFRSF11B, CXCL12, MMP9, MMP12, SLC12A4, CCL5, MYO9A, MYL2, DPAGT1, ITGB3, PALLD, G6PD, FGFR1, FAS, VEGFD, IFNB1, NOS3, VEGFC, F3, YBX1,
RHOA, ZNF350, MCPH1, CXCR4, NR5A2, TMPRSS11D, SRGAP2, SPAG9, CDH2, CD44, EPO, SNCA, TRIM28, ABI1, NOS2, SDCBP, GKN3P, CGB3, ANTXR1, EZR, CD9, DSG1, CTHRC1, CFTR, PTP4A3,
SDC1, APOL1, FLT1, IGFBP3, FOXO3, MIA, MET, MKI67, ADAM15, MLH1, CTNND1, CCR5, PTHLH, KISS1, VCAM1, RBM3, MAPT, EPS15, MMP2, LGR5, ATM

Gene set: spread
